Organism: Homo sapiens
Source: Harmonizome dataset HMDB Metabolites of Enzymes
Set type: metabolite
Association: protein-metabolite associations by manual literature curation
Measurement: association by literature curation

Genes (72):
- CHKA (choline kinase alpha)
- PITPNM3 (PITPNM family member 3)
- PLA2G1B (phospholipase A2 group IB)
- PLA2G4C (phospholipase A2 group IVC)
- PLA2G2E (phospholipase A2 group IIE)
- CEPT1 (choline/ethanolamine phosphotransferase 1)
- LPCAT3 (lysophosphatidylcholine acyltransferase 3)
- PLA2G4B (phospholipase A2 group IVB)
- PLD6 (phospholipase D family member 6)
- LPCAT2 (lysophosphatidylcholine acyltransferase 2)
- ATP8B3 (ATPase phospholipid transporting 8B3)
- PITPNB (phosphatidylinositol transfer protein beta)
- ABCB4 (ATP binding cassette subfamily B member 4)
- PLA2G4D (phospholipase A2 group IVD)
- PLSCR5 (phospholipid scramblase family member 5)
- PLSCR4 (phospholipid scramblase 4)
- PLA2G10 (phospholipase A2 group X)
- ATP11A (ATPase phospholipid transporting 11A)
- PLA2G6 (phospholipase A2 group VI)
- PLA2G4F (phospholipase A2 group IVF)
- ATP8A1 (ATPase phospholipid transporting 8A1)
- ATP10A (ATPase phospholipid transporting 10A (putative))
- PLA2G5 (phospholipase A2 group V)
- ATP8B1 (ATPase phospholipid transporting 8B1)
- PLTP (phospholipid transfer protein)
- PCTP (phosphatidylcholine transfer protein)
- PLA2G2C (phospholipase A2 group IIC)
- ATP8B4 (ATPase phospholipid transporting 8B4 (putative))
- ATP10B (ATPase phospholipid transporting 10B (putative))
- PLA2G3 (phospholipase A2 group III)
- CHPT1 (choline phosphotransferase 1)
- PEMT (phosphatidylethanolamine N-methyltransferase)
- PLB1 (phospholipase B1)
- PLSCR1 (phospholipid scramblase 1)
- SGMS2 (sphingomyelin synthase 2)
- PLA2G4A (phospholipase A2 group IVA)
- ATP11C (ATPase phospholipid transporting 11C (ATP11C blood group))
- SCGB1A1 (secretoglobin family 1A member 1)
- ATP8B2 (ATPase phospholipid transporting 8B2)
- PLD2 (phospholipase D2)
- ATP11B (ATPase phospholipid transporting 11B (putative))
- PLD4 (phospholipase D family member 4)
- PITPNM2 (phosphatidylinositol transfer protein membrane associated 2)
- PITPNM1 (phosphatidylinositol transfer protein membrane associated 1)
- APOA5 (apolipoprotein A5)
- LPCAT1 (lysophosphatidylcholine acyltransferase 1)
- PTDSS1 (phosphatidylserine synthase 1)
- PEBP4 (phosphatidylethanolamine binding protein 4)
- PCYT1B (phosphate cytidylyltransferase 1B, choline)
- LCAT (lecithin-cholesterol acyltransferase)
- ARFGAP1 (ARF GTPase activating protein 1)
- PITPNA (phosphatidylinositol transfer protein alpha)
- LRAT (lecithin retinol acyltransferase)
- SGMS1 (sphingomyelin synthase 1)
- ATP8A2 (ATPase phospholipid transporting 8A2)
- PLCD3 (phospholipase C delta 3)
- PLSCR3 (phospholipid scramblase 3)
- PLD1 (phospholipase D1)
- BDH1 (3-hydroxybutyrate dehydrogenase 1)
- PLD3 (phospholipase D family member 3)
- ATP9A (ATPase phospholipid transporting 9A)
- ATP10D (ATPase phospholipid transporting 10D (putative))
- PLA2G2A (phospholipase A2 group IIA)
- PLA2G2D (phospholipase A2 group IID)
- PLA2G4E (phospholipase A2 group IVE)
- PNPLA6 (patatin like domain 6, lysophospholipase)
- PCYT1A (phosphate cytidylyltransferase 1A, choline)
- PLA2G2F (phospholipase A2 group IIF)
- PEBP1 (phosphatidylethanolamine binding protein 1)
- MOGAT2 (monoacylglycerol O-acyltransferase 2)
- PLSCR2 (phospholipid scramblase 2)
- PLA2G12A (phospholipase A2 group XIIA)

Gene set: PC(dm18:1(11Z)/20:4(8Z,11Z,14Z,17Z))
Link: http://www.hmdb.ca/metabolites/HMDB11287
